golgi apparatus
Homo sapiens, Harmonizome dataset GO Cellular Component Annotations 2015

A compound membranous cytoplasmic organelle of eukaryotic cells, consisting of flattened, ribosome-free vesicles arranged in a more or less regular stack. The Golgi apparatus differs from the endoplasmic reticulum in often having slightly thicker membranes, appearing in sections as a characteristic shallow semicircle so that the convex side (cis or entry face) abuts the endoplasmic reticulum, secretory vesicles emerging from the concave side (trans or exit face). In vertebrate cells there is usually one such organelle, while in invertebrates and plants, where they are known usually as dictyosomes, there may be several scattered in the cytoplasm. The Golgi apparatus processes proteins produced on the ribosomes of the rough endoplasmic reticulum; such processing includes modification of the core oligosaccharides of glycoproteins, and the sorting and packaging of proteins for transport to a variety of cellular locations. Three different regions of the Golgi are now recognized both in terms of structure and function: cis, in the vicinity of the cis face, trans, in the vicinity of the trans face, and medial, lying between the cis and trans regions. (Gene Ontology, GO_0005794)

Link: http://amigo.geneontology.org/amigo/term/GO:0005794
Set type: cellular component

Genes (775):
A3GALT2, AATF, ABCA1, ABCA7, ABCB6, ABCG1, ACBD3, ACER2, ACHE, ACO1, ACSL3, ACTL7A, ADAM10, ADI1, AFTPH, AGBL4, AIMP1, AKAP8, AKAP9, AKR7A2, AKT3, AKTIP, ALX1, ANK3, AOC3,
AP1AR, AP1G1, AP1G2, AP3B1, AP3B2, AP3D1, AP3M1, AP3M2, AP3S1, AP3S2, AP4E1, AP4S1, APBA1, APC2, APH1A, APLP1, APOB, APOE, APP, ARAP1, ARCN1, ARF4, ARF5, ARF6, ARFGAP2,
ARFGAP3, ARFGEF1, ARFRP1, ARHGAP21, ARHGAP4, ARHGEF2, ARID3A, ARL1, ARL3, ARPC2, ARSB, ASCC3, ASH1L, ATF6, ATF6B, ATL1, ATP11B, ATP1A1, ATP1A3, ATP2B3, ATP2C1, ATP6V0A1, ATP7A, ATP8A1, ATP8A2,
ATP8B1, ATP8B2, ATP8B3, ATP8B4, ATR, ATXN2, AVPR2, AXIN1, AXIN2, B2M, B3GALT5, B3GAT3, B3GNT1, B4GALT1, B4GALT3, B4GALT7, BACE1, BACE2, BCL9, BEND5, BET1L, BGLAP, BHLHE40, BICD1, BICD2,
BIRC7, BMP1, BPNT2, BST2, BTN3A3, C11orf24, CA4, CABP2, CALCOCO2, CALR, CALU, CAMKMT, CAPN2, CAPN8, CASQ1, CAT, CAV2, CBLN3, CCDC110, CCDC88A, CCDC91, CCN2, CD36, CD44, CD46,
CD79B, CDC42EP1, CDC50A, CDC6, CDIPT, CDK13, CDK5RAP2, CEP57, CEP83, CEP85, CERKL, CERT1, CHEK2, CHST10, CHST11, CHST5, CHST6, CIB1, CLASP1, CLASP2, CLCC1, CLCN3, CLIC5, CLINT1, CLN3,
CLN5, CLU, CNKSR2, CNTNAP2, COG1, COG3, COG5, COG7, COL1A1, COL26A1, COPB1, COPE, COQ6, CPE, CPQ, CPTP, CRACR2A, CREB3L4, CREG2, CRELD2, CRHBP, CRHR2, CRIPTO, CRYAB, CRYL1,
CRYZ, CSDE1, CSNK1D, CSPG5, CTLA4, CTSC, CUBN, CUL7, CWC22, CXCL14, CYBA, CYBB, DAOA, DBI, DDHD2, DDI2, DDX31, DENND4B, DIAPH2, DLG1, DNM1L, DNM2, DPP7, DPY30, DRAM2,
DRC4, DSE, DUSP10, DUSP26, DYM, DYNAP, DYNC2H1, DYNLT1, E2F3, EAPP, EBAG9, EHF, EI24, EMID1, EMP2, ENPP7, EPB41, EPHA4, EPN2, ERGIC2, ERGIC3, ESCO2, ESD, ESR1, EVI5,
EXT1, EXT2, F2R, F2RL1, F5, FAM20A, FAM20B, FAM20C, FAM3C, FANCD2, FASN, FBXL14, FBXW7, FBXW8, FES, FGD1, FGD2, FGD3, FGD4, FGD5, FGD6, FGF22, FGF3, FGF7, FGFR2,
FGFR3, FGFR4, FGFRL1, FIBIN, FKRP, FKTN, FNDC3A, FSTL3, FTCD, FUT1, FUT2, FUT4, FUT5, FUT6, FUT7, FUT8, FUT9, FZD8, GABARAPL1, GABARAPL2, GAK, GAL, GALNT1, GALNT2, GALNT3,
GALNT6, GALT, GANAB, GASK1B, GBF1, GCC1, GCC2, GDI1, GDI2, GGA1, GGA2, GIMAP8, GJA1, GKAP1, GLA, GLB1, GLCE, GLG1, GLIS3, GLYR1, GNAI3, GNPTAB, GNPTG, GOLGA1, GOLGA2,
GOLGA3, GOLGA4, GOLGA5, GOLGA6A, GOLGA6B, GOLGA6C, GOLGA6D, GOLGA8H, GOLGA8J, GOLGA8M, GOLGA8N, GOLGA8O, GOLGA8R, GOLGB1, GOLIM4, GOLM1, GOLM2, GOLPH3, GOPC, GORAB, GORASP1, GORASP2, GOSR1, GOSR2, GPER1,
GPR107, GPR143, GPSM1, GRB2, GRHL1, GRINA, GTPBP4, GZF1, H1-0, HAUS2, HCK, HDAC3, HDAC5, HEPACAM2, HERC1, HID1, HIP1, HOOK3, HRAS, HSPB8, HTR5A, HTT, ID1, IER3IP1, IFT20,
IFT57, IGFBP6, IL15, IL17RD, ING2, INPP4B, INPP5B, INPPL1, IPO5, ITM2B, ITM2C, JAKMIP2, JAKMIP3, JAM3, KAT6A, KBTBD8, KCNA5, KCNIP3, KCNJ2, KCNJ6, KCNS3, KDELR2, KDR, KIF1C, KIF20A,
KIFAP3, KIFC3, KLF5, KLHL20, KLK11, KRT2, LAMTOR1, LAPTM4A, LARGE1, LARP7, LAX1, LDLR, LEPROT, LIG1, LIPG, LITAF, LMAN2, LMAN2L, LMTK2, LPCAT1, LRBA, LRP2, LRP6, LRRK2, LST1,
LYN, MACF1, MAML2, MAN1A1, MAN1A2, MANEA, MAP2K1, MAP2K2, MAP6, MAPK1, MAPK3, MAPKAP1, MAPRE1, MBTPS1, MCFD2, MDFIC, MDGA1, MECOM, MGAT2, MINK1, MLANA, MMD, MMEL1, MMGT1, MOB4,
MPHOSPH9, MPIG6B, MPLKIP, MPPE1, MSH6, MSLN, MTUS1, MYH2, MYO5A, MYO6, MYOC, NAA25, NAPRT, NBAS, NCF1, NCSTN, NDFIP2, NDRG2, NEDD4, NEDD9, NFKBIE, NMNAT2, NMT2, NPC1, NPY,
NRAS, NTN3, NTSR1, NUCB1, NUCB2, OBSL1, OLFM3, OPALIN, OPRM1, OPTN, OSBP, OSBPL11, OSBPL9, P2RX3, P3H2, PAK1, PAK4, PAQR3, PARM1, PARP10, PASK, PCSK1, PCSK5, PCSK9, PDCD10,
PDE2A, PDE3B, PDE4D, PDE4DIP, PDE9A, PERP, PEX5, PHEX, PI4K2A, PICALM, PICK1, PIDD1, PIK3C2A, PKDCC, PKMYT1, PKN3, PLA2G12A, PLA2G4A, PLA2G5, PLAGL1, PLD1, PLEKHA3, PLIN3, PLPP3, PLSCR1,
PMEL, POFUT2, POFUT3, PPHLN1, PPP1R15A, PPT1, PRDM2, PREPL, PRKCE, PRKD1, PRKD2, PRKG1, PRKN, PRNP, PRRC1, PSAP, PSEN1, PSEN2, PSENEN, PSKH1, PSMB3, PSMB6, PTCH1, PTGDS, PTGFRN,
PTHLH, PUF60, PWP1, PXYLP1, QPCTL, QSOX1, RAB10, RAB11A, RAB11FIP5, RAB12, RAB13, RAB14, RAB18, RAB19, RAB1A, RAB1B, RAB20, RAB27A, RAB33A, RAB33B, RAB34, RAB36, RAB39A, RAB39B, RAB41,
RAB42, RAB43, RAB6A, RAB6B, RAB6C, RAB7A, RAB7B, RABAC1, RABGAP1L, RAF1, RAPSN, RASGRP1, RER1, RESP18, RETREG1, RFC1, RFC2, RGS19, RGS6, RHBDD2, RHO, RHOBTB3, RITA1, RNF122, RNF128,
RNF144A, RP2, RPGR, RPH3A, RRAGA, RRAGB, RSAD2, RUBCN, RUNX3, RUSC1, RUVBL1, RXYLT1, SACM1L, SAR1A, SART1, SCAMP2, SCAP, SCYL1, SCYL2, SCYL3, SDF4, SEC14L1, SEC16A, SECTM1, SELENOM,
SERINC3, SERINC5, SERPINA1, SGCE, SGMS2, SGSM1, SH3D19, SH3RF1, SI, SIPA1, SIX5, SLC16A13, SLC1A5, SLC1A6, SLC26A11, SLC30A1, SLC30A5, SLC30A6, SLC30A7, SLC30A8, SLC35A1, SLC35A2, SLC35A3, SLC35B2, SLC35B3,
SLC35B4, SLC35C1, SLC35G2, SLC35H1, SLC38A10, SLC39A13, SLC39A14, SLC39A7, SLC50A1, SMO, SMPD4, SNAPIN, SNCA, SNCB, SNX1, SNX17, SORL1, SORT1, SOST, SP3, SPATA16, SPEF2, SPIRE1, SPRY4, SRCAP,
SRGN, STARD9, STC2, STING1, STIP1, STK25, STK26, STMN2, STMN3, STMN4, STRN3, STS, STX11, STX16, STX5, STX6, SULF1, SYAP1, SYN1, SYNDIG1L, SYNE1, SYNRG, SYTL2, TAF11, TAF7,
TBC1D14, TCP1, TEAD1, TENM1, TERF2, TFAP2A, TGM4, TGOLN2, THOC3, TIPIN, TJAP1, TMBIM1, TMC6, TMC8, TMED1, TMED10, TMED2, TMED3, TMED5, TMED9, TMEM115, TMEM165, TMEM192, TMEM214, TMEM43,
TMF1, TNKS, TOPBP1, TP73, TRAPPC1, TRAPPC11, TRAPPC2, TRAPPC2L, TRAPPC3, TRAPPC3L, TRAPPC5, TRAPPC6A, TRAPPC6B, TRAPPC9, TRIM68, TRIP10, TRIP11, TRPM4, TRRAP, TSC2, TSNAX, TXNDC8, UBAC1, UBAP1, UBXN2B,
UMOD, UNC13B, UNC45A, USO1, USP32, USP33, USP6NL, USP8, VAMP4, VAMP7, VAPB, VCAM1, VPS45, VPS51, VPS52, VPS53, VPS54, VTI1A, VTI1B, WDR44, WDR77, WWOX, XPA, XPR1, XRN1,
YES1, YIF1A, YIPF3, YIPF4, YKT6, ZC3HAV1, ZDHHC12, ZDHHC13, ZDHHC15, ZDHHC17, ZDHHC18, ZDHHC2, ZDHHC21, ZDHHC22, ZDHHC3, ZDHHC4, ZDHHC7, ZDHHC8, ZDHHC9, ZFPL1, ZNF148, ZNF622, ZP1, ZP2, ZP3
